GO term: glycogen phosphorylase activity
Species: Saccharomyces cerevisiae S288C
Database: Gene Ontology annotations
Description: Catalysis of the reaction: glycogen + phosphate = maltodextrin + alpha-D-glucose 1-phosphate.
Identifier: GO:0008184
Parent terms: is a 1,4-alpha-oligoglucan phosphorylase activity
Aspect: molecular function
Evidence codes: IBA biological aspect of ancestor; IDA direct assay; IEA electronic annotation; IMP mutant phenotype

Genes annotated directly (1):
- GPH1 (glycogen phosphorylase): enables, IDA PMID:1613787; IMP PMID:2657401; IEA; IBA
